oxygen transport
Canis lupus familiaris, Gene Ontology annotations

The directed movement of oxygen (O2) into, out of or within a cell, or between cells, by means of some agent such as a transporter or pore.

Identifier: GO:0015671
Parent terms: is a gas transport
Aspect: biological process
Evidence codes: IBA biological aspect of ancestor; IEA electronic annotation

Genes annotated directly (4):
- A0A8I3P9J1: involved in, IBA
- CYGB (cytoglobin): involved in, IEA
- HBQ1 (hemoglobin subunit theta 1): involved in, IEA
- NGB (neuroglobin): involved in, IEA

Genes annotated directly: involved in, IEA; IBA (7):
HBA, HBB, HBM, LOC100855634, LOC485255, LOC609402, MB
